Transcription factor: BHLHE22 (basic helix-loop-helix family member e22)
Species: Homo sapiens
Database: ChEA3 tissue library, lung
Content: genes co-expressed with the factor in samples of this tissue

Co-expressed genes (300):
TUBA3C, CARTPT, RP11-408E5.4, LY6H, KCNA1, STMN2, RP11-483E23.4, ADAM11, PAGE1, KIF26A, SH3GL2, RPRML, OLFM3, RP11-402P6.9, CARMIL3, SEZ6L, NEUROD4, FOXG1, UNC5A, LMAN1L, HOXA10-HOXA9, EIF4E1B, GAP43, RNF182, GDAP1L1,
CABP7, PHF21B, PPFIA2, FTLP16, CAMK2N2, ARPP21, RBMY1B, SNAI1P1, C1QL4, RP11-402P6.15, AC004006.2, CLVS2, SLC8A2, TMEM207, GRIA2, TMEM74, VENTXP5, HTR1A, INSM1, EMX1, NXPH1, NKAIN1, CAMKV, RNF112, DTX1,
GAPDHP50, ST8SIA3, FAM181B, KCNQ2, GRIN2C, UNC13A, KCNH8, CCDC92B, CA10, MAGEC1, KCNMB2, TAGLN3, DLX1, AKAIN1, SYT4, LINGO2, DDC, PDE1A, FOXO6, SCG3, ACTL6B, SYP, MAPT, UGT2A2, BARHL1,
SLC35D3, RP3-422G23.4, E2F6P3, SCGN, SLCO5A1, SPOCK3, KCNJ4, ENO2, BARHL2, RBMY1F, ZIC3, CDKN2C, VN1R11P, CLSTN2, LRRN2, CTNND2, GABRB2, IGSF11, FOXN4, WFIKKN2, ELAVL4, SYNGR4, KIF5C, ELAVL2, VWA5B2,
PIANP, MAPK4, CNTFR, SYN1, TUBA1A, NGFR, AMPH, SEPTIN3, STMN3, C1QL1, NPTXR, FBLL1, PKD2L1, RP11-385J1.3, ST8SIA5, E2F6P1, RP11-163O19.1, CDK5R2, MAGEB1, NFIB, GHRH, MC4R, BOC, DCX, LBX1,
DTNA, MAPK8IP2, ADCY1, PLEKHA6, STXBP5L, FGF21, SPANXN2, LHFPL4, TMEM121B, ROBO1, KCTD16, BEX1, SCRT1, NLGN1, MAST1, BRSK2, PES1P1, NETO1, ATP1A3, SLC17A6, PODXL2, SCAMP5, SAP18P2, ASCL1, KCNC1,
RP11-655G22.2, ZIC2, QRFPR, NALF2, LHX2, GPRIN1, TGIF2LX, COCH, INSM2, CELSR2, POU3F2, SLC16A14P1, NELL1, XKR7, CBFA2T2, BECN2, CKB, CKMT1B, SYT1, SNAP91, KLHL1, PKIB, SV2B, ADGRL1, PEX5L,
CRMP1, ADGRB1, USH1G, INPPL1, TSPY1, ADAM22, NRXN2, ADGRB2, IGFBPL1, ENHO, SYN2, RP11-618I10.1, SCGB1D2, ST18, MAP1B, ELAVL3, BRSK1, HOXD4, DNAJC6, NKAIN2, EPHA7, MAGEC2, FXYD6, MAGEC3, HMGN2,
FDXR, NKX2-2, DUSP26, RP11-497H16.8, LRRC7, RPRM, TRIM36, C14orf180, SHISA8, PGBD5, RIOX2, MAGEB6, RP11-718L23.1, GRIK3, MYO3A, WSCD1, KCNH3, KLHL14, PHYHIPL, PPM1E, GRIK5, SSX2, TRIM9, UNC79, GSTM3P1,
AKT3, RETNLB, TMEM198, RIPPLY2, PKD1, NGB, SOWAHA, RP11-272P10.3, SNAP25, FRMPD4, PSIP1, CTD-2134P3.2, ADCYAP1, GABRG2, FBXL16, TXLNB, RP11-345F18.1, RP11-419C19.1, SLC13A3, LRFN2, UBE2SP2, SCG2, CELF3, TP53I11, GSX2,
CPLX1, RP11-22C8.1, RFPL4AP5, SLC26A10P, NOL4, HOXA10, TMEFF2, FGF14, ISLR, NTNG1, CCP110, MDGA1, MAPK8IP1, HCN3, NMNAT2, PDZD4, SRSF1P1, CHRNB2, GDI1, OLFM1, CDK5R1, ATOH8, LRRC14B, CTXN2, TTBK1,
SV2A, PLPPR1, INA, KCND2, RP11-402P6.12, GDAP1, JPH4, LGALS14, PHEX, LIG1, AMBN, TUBB, UGT2A1, FSD1, TLCD3B, CNR1, LRFN5, EMID1, HEPACAM2, PPP5C, PAK5, SCN2A, TMEM178A, CHRM4, RET
